# melanoma

Organism: Homo sapiens
Source: Harmonizome dataset GeneRIF Biological Term Annotations
Set type: biological term
Association: gene-biological term associations from literature-supported statements describing functions of genes
Measurement: association by literature curation

A malignant neoplasm derived from cells that are capable of forming melanin, which may occur in the skin of any part of the body, in the eye, or, rarely, in the mucous membranes of the genitalia, anus, oral cavity, or other sites. It occurs mostly in adults and may originate de novo or from a pigmented nevus or malignant lentigo. Melanomas frequently metastasize widely, and the regional lymph nodes, liver, lungs, and brain are likely to be involved. The incidence of malignant skin melanomas is rising rapidly in all parts of the world. (Stedman, 25th ed; from Rook et al., Textbook of Dermatology, 4th ed, p2445). A malignant, usually aggressive tumor composed of atypical, neoplastic melanocytes. Most often, melanomas arise in the skin (cutaneous melanomas) and include the following histologic subtypes: superficial spreading melanoma, nodular melanoma, acral lentiginous melanoma, and lentigo maligna melanoma. Cutaneous melanomas may arise from acquired or congenital melanocytic or dysplastic nevi. Melanomas may also arise in other anatomic sites including the gastrointestinal system, eye, urinary tract, and reproductive system. Melanomas frequently metastasize to lymph nodes, liver, lungs, and brain. (Experimental Factor Ontology, EFO_0000756)

Genes (1113):
ABCA12, ABCA5, ABCB1, ABCB5, ABCB8, ABCC1, ABCC8, ABL1, ABL2, ACD, ACO1, ACTN4, ADAM10, ADAM12, ADAM15, ADAM17, ADAM29, ADAM7, ADAM9, ADAMTS1, ADAMTS18, ADAMTS4, ADGRG1, ADIPOR1, ADM,
ADORA2A, ADORA3, ADRB1, ADRB2, ADRB3, AGER, AGTR1, AICDA, AIM2, AIMP1, AIRE, AKT1, AKT3, ALCAM, ALDH1A1, ALDOA, ALOX12, AMFR, AMOT, ANGPT2, ANGPTL1, ANKK1, ANPEP, ANTXR1, ANXA2,
AOC3, APAF1, APBB1IP, APC, APEX1, APOE, APP, AR, ARF6, ARHGAP35, ARHGEF17, ARHGEF2, ARL11, ARL6IP5, ARRB1, ASAH1, ASIP, ATF2, ATF3, ATF6, ATG5, ATP1A1, ATRX, AXIN1, AXIN2,
AXL, B2M, B3GAT1, B4GALNT1, BAD, BAG3, BAG4, BAK1, BAP1, BAX, BCAR1, BCL2, BCL2A1, BCL2L1, BCL2L11, BID, BIN1, BIRC5, BIRC6, BIRC7, BLM, BLOC1S4, BMI1, BMP2, BMP4,
BMP7, BRAF, BRCA1, BRCA2, BRMS1, BSG, C1QB, CADM1, CALR, CAMLG, CANX, CAPN3, CAPZA1, CARM1, CASP1, CASP10, CASP2, CASP3, CASP4, CASP7, CASP8, CAT, CAV1, CBX7, CCKBR,
CCL17, CCL2, CCL20, CCL21, CCL25, CCL27, CCL3, CCL4, CCN1, CCN2, CCN3, CCN4, CCNA1, CCND1, CCND2, CCND3, CCNE1, CCR10, CCR5, CCR6, CCR7, CCR9, CD14, CD151, CD163,
CD200, CD274, CD276, CD28, CD34, CD36, CD40, CD40LG, CD44, CD47, CD63, CD7, CD80, CD81, CD82, CD86, CD8A, CD9, CD99, CDC25B, CDC42, CDH1, CDH13, CDH2, CDH3,
CDH5, CDH7, CDK11A, CDK2, CDK4, CDK6, CDK8, CDKN1A, CDKN1B, CDKN2A, CDKN2B, CEACAM1, CEACAM5, CENPS, CFL1, CFLAR, CHAF1B, CHD5, CHEK2, CHI3L1, CHST10, CIITA, CIP2A, CKS1B, CLDN11,
CLEC4C, CLPTM1, CLPTM1L, CLU, CNR2, CNTFR, COL4A1, COMT, COPS5, CREB1, CRH, CRIPTO, CRP, CRYAB, CRYBG1, CSK, CSMD1, CSPG4, CST6, CTAG1B, CTAG2, CTBP1, CTCFL, CTLA4, CTNNAL1,
CTNNB1, CTNNBIP1, CTNND1, CTSB, CTSK, CTSL, CTTN, CUL1, CUX1, CXCL1, CXCL10, CXCL12, CXCL8, CXCL9, CXCR1, CXCR2, CXCR4, CXCR6, CYLD, CYP27B1, DBF4, DCT, DDB2, DDIT3, DDR2,
DDX11, DDX43, DEFB1, DEFB103B, DEFB4A, DEK, DENND2D, DGKA, DHCR24, DHODH, DHX58, DICER1, DIDO1, DKK1, DKK2, DKK3, DLC1, DLK1, DMBT1, DMD, DNMT1, DNMT3B, DOCK10, DPP4, DRD2,
DROSHA, DSG2, DST, DUSP6, E2F1, E2F3, ECM1, EDN1, EDN3, EDNRB, EEF2, EFS, EGF, EGFR, EGLN1, EGLN2, EHMT2, EIF1AX, EIF2A, EIF3F, EIF4EBP1, ELN, ELP5, ELP6, ENG,
ENO1, EP300, EPAS1, EPHA2, EPHB6, EPO, EPOR, ERAP1, ERAP2, ERBB2, ERBB3, ERBB4, ERCC1, ERCC2, ERCC4, ERCC5, ERN1, ERRFI1, ESR1, ESR2, ETS1, ETV1, ETV4, EXO1, EZH2,
EZR, F10, F2, F2R, F3, FABP7, FANCC, FANCD2, FANCL, FAP, FAS, FASLG, FAT1, FBXW7, FCGR2B, FCRL1, FCRLA, FGF2, FGFR1, FGFR2, FGFR3, FHL2, FKBP5, FLCN, FLI1,
FLNA, FLOT2, FLT1, FLT4, FN1, FOLR1, FOSL1, FOXA2, FOXD3, FOXO3, FOXP3, FPR1, FPR2, FRZB, FST, FTH1, FTL, FTO, FXYD5, FYN, G6PD, GAB1, GAB2, GADD45A, GALNT7,
GAPDH, GAPDHS, GAS1, GAS6, GBA2, GBP5, GC, GCLC, GDF15, GDNF, GH1, GHR, GJA1, GJB2, GLI1, GLI2, GLO1, GLS, GMPR, GNA11, GNA13, GNAQ, GNAS, GNAZ, GNB1,
GNG10, GNG2, GNRHR, GPC3, GPI, GPM6B, GPNMB, GPR143, GPR18, GPX1, GRIN2A, GRM1, GRM3, GSK3A, GSK3B, GSTM1, GSTP1, GSTT1, GZMB, H19, H2AX, HAPLN1, HAS1, HAS2, HAS3,
HAVCR2, HAX1, HDAC1, HDAC6, HDGF, HES1, HGF, HIF1A, HINT1, HK2, HLA-A, HLA-C, HLA-DRB1, HLA-E, HLA-G, HMGA1, HMGA2, HMGB1, HMOX1, HNRNPA2B1, HNRNPD, HNRNPK, HOTAIR, HOXB13, HOXB7,
HOXC13, HOXD3, HOXD9, HPS6, HPSE, HRAS, HRH2, HSF1, HSP90AA1, HSP90B1, HSPA5, HSPB1, HSPB8, HSPH1, HYAL2, ICAM1, ICOS, ICOSLG, ID1, ID2, IDH1, IDH2, IDO1, IDO2, IFI30,
IFIH1, IFIT1, IFIT2, IFITM3, IFNA1, IFNAR1, IFNB1, IFNG, IFNL1, IGF1, IGF1R, IGF2, IGF2BP1, IGF2BP3, IGF2R, IGFBP2, IGFBP3, IGFBP4, IGFBP7, IL10, IL12A, IL15, IL18, IL1A, IL1B,
IL2, IL24, IL6, IL6R, IL6ST, IL9, ILK, ING1, ING3, ING4, INHBA, INPP4B, INPP5J, IRAK1, IRAK4, IRF4, IRF5, IRF8, IRS1, ISG15, ITCH, ITGA2, ITGA3, ITGA4, ITGA5,
ITGA6, ITGAM, ITGAV, ITGAX, ITGB1, ITGB2, ITGB3, ITGB5, JAK1, JAK2, JAK3, JAM3, JUN, KAT2B, KAT5, KCNH2, KCNH5, KCNK9, KCNN3, KDM1A, KDM5B, KDR, KEAP1, KIDINS220, KIF20A,
KIF5B, KIR2DL3, KISS1, KIT, KITLG, KL, KLF6, KLRK1, KNL1, KRAS, L1CAM, LAG3, LAMA4, LAMA5, LAMC2, LAMP1, LAMP3, LCP1, LDHA, LDHB, LDHC, LDOC1, LEF1, LEP, LEPR,
LGALS1, LGALS3, LGALS9, LGMN, LIF, LLGL1, LRAT, LRRK2, LTA, LTBP2, LTBR, LUM, LUZP4, LXN, LZTS1, MACROH2A1, MAGEA1, MAGEA11, MAGEA12, MAGEA3, MAGEA6, MAGEB1, MAGEB2, MAGEC1, MAGEC2,
MAGED1, MAGEH1, MAP1LC3A, MAP2, MAP2K1, MAP2K2, MAP3K14, MAP3K5, MAP3K7, MAP3K9, MAPK1, MAPK13, MAPK14, MAPK3, MAPK8, MARK2, MAVS, MBTPS1, MC1R, MCAM, MCL1, MCM2, MCM3, MDM2, MDM4,
MED1, MELTF, MEN1, MERTK, MET, MFGE8, MGAT3, MGAT5, MGC16025, MGMT, MIA, MIB2, MICA, MIR101-1, MIR125B1, MIR126, MIR137, MIR145, MIR146A, MIR148A, MIR149, MIR155, MIR15B, MIR182, MIR18B,
MIR1908, MIR195, MIR196A1, MIR196A2, MIR200C, MIR203A, MIR205, MIR206, MIR20A, MIR20B, MIR21, MIR211, MIR214, MIR218-1, MIR221, MIR26A1, MIR27B, MIR29C, MIR302A, MIR30B, MIR30D, MIR31, MIR330, MIR340, MIR34A,
MIR34B, MIR375, MIR376A1, MIR376C, MIR382, MIR532, MIR573, MIR7-1, MIR7-2, MIR7-3, MIR98, MITF, MKI67, MLANA, MLH1, MMACHC, MME, MMP1, MMP13, MMP14, MMP16, MMP19, MMP2, MMP3, MMP7,
MMP8, MMP9, MRTFA, MRTFB, MS4A1, MSH2, MSH6, MSN, MSX2, MTAP, MTOR, MUTYH, MXD1, MXI1, MYC, MYH10, MYO7A, NACC1, NAGA, NBN, NCK1, NCK2, NCOA3, NEDD8, NEDD9,
NES, NEWENTRY, NF1, NF2, NFATC2, NFE2L2, NFKB1, NFKBIA, NGF, NGFR, NIBAN2, NID1, NLRP1, NLRP3, NME1, NODAL, NOG, NONO, NOS2, NOTCH1, NOTCH4, NOX1, NOX4, NPM1, NQO1,
NQO2, NR1H2, NR3C1, NR4A1, NR4A2, NRAS, NRCAM, NRG1, NRP1, NT5E, NTF3, NTF4, NTN1, NTRK1, NTRK2, NTRK3, NTSR1, NUAK1, NUCLEOLIN, OCA2, ODAM, OGG1, OLIG2, ORAI1, OS9,
PAEP, PAGE5, PAK1, PAK2, PALB2, PANX1, PAQR3, PARK7, PARP1, PAX2, PAX3, PAX4, PBK, PCNA, PDCD1, PDCD4, PDCD6, PDE2A, PDE5A, PDGFA, PDGFC, PDGFRA, PDIA3, PDK3, PDPK1,
PDPN, PEBP1, PEPD, PERP, PFKFB3, PGC, PGF, PGR, PHF19, PHGDH, PHIP, PHLPP1, PI3, PIAS4, PIK3CA, PIK3CG, PIN1, PIR, PKN1, PLAU, PLAUR, PLD1, PLEK2, PLK1, PLXNB1,
PLXNC1, PMAIP1, PMEL, PNPT1, POLH, POLN, POMC, POSTN, POT1, POU3F2, PPARA, PPARG, PPARGC1A, PPP1CB, PPP1R15A, PPP3CB, PPP6C, PRAME, PRDM2, PRDX1, PRDX2, PRKAA1, PRKAR1A, PRKCA, PRKCB,
PRKCE, PRKCI, PRKDC, PRMT5, PRMT6, PROM1, PSIP1, PSMB9, PSMD9, PTAFR, PTCH1, PTEN, PTGDS, PTGS2, PTHLH, PTK2, PTP4A3, PTPA, PTPN11, PTPRD, PTTG1, PVR, PXN, PYCARD, RAB27A,
RAB7A, RAC1, RACK1, RAD18, RAD50, RAD51, RAF1, RALGDS, RAP1GAP, RAPGEF3, RARB, RASEF, RASGRP3, RASSF1, RASSF10, RB1, RBM3, RECK, RELA, REST, RET, REXO6P, RGS1, RGS5, RHOA,
RHOC, RHOJ, RIGI, RIN1, RMI1, RNASET2, RND3, RNH1, ROBO3, ROR1, RPS27, RPS6KA3, RRM1, RRM2, RRM2B, RUNX2, RUNX3, RYR2, S100A1, S100A10, S100A13, S100A6, S100B, SATB1, SCFV,
SCN8A, SCNN1D, SDC1, SDC2, SDC4, SDCBP, SECTM1, SELE, SERPINA3, SERPINB5, SERPINB9, SERPINE1, SERPINF1, SETDB1, SF3B1, SFN, SFPQ, SHH, SIRT1, SKI, SKIL, SKP2, SLC1A5, SLC2A1, SLC2A3,
SLC45A2, SLC9A1, SLFN5, SMAD7, SMARCA1, SMARCA2, SMARCA4, SMARCB1, SMURF2, SNAI1, SNAI2, SNCA, SNORD71, SNRPE, SOCS1, SOCS3, SOX10, SOX11, SOX2, SOX4, SOX9, SP1, SPANXB1, SPANXC, SPARC,
SPHK1, SPP1, SPRY2, SPRY4-IT1, SQSTM1, SRC, SRF, SRGAP2, SRSF6, SSTR2, SSX4, STAT1, STAT2, STAT3, STAT5A, STAT5B, STIM1, STIM2, STK11, STMN1, STX17, SYK, TACR1, TAP1, TAP2,
TAPBP, TBC1D16, TBX2, TBX3, TCF21, TCF3, TCF7L2, TERF2IP, TERT, TET2, TFAP2A, TFAP2C, TFG, TFPI, TFPI2, TFRC, TGFA, TGFB1, TGFBI, TGM2, THAP5, THBD, THBS1, THY1, TIMP1,
TIMP2, TIMP3, TJP1, TK1, TLR2, TLR3, TLR4, TLR7, TLR9, TMSB4X, TNC, TNF, TNFRSF10A, TNFRSF10B, TNFRSF10C, TNFRSF10D, TNFRSF11A, TNFRSF19, TNFRSF1B, TNFRSF9, TNFSF10, TNFSF11, TNFSF14, TNS4, TOP1,
TOP2A, TOP3A, TP53, TP63, TP73, TPI1, TRA, TRB, TRH, TRIB2, TRPA1, TRPM1, TRPM8, TRPV1, TRRAP, TSC2, TSPAN8, TSPO, TTC4, TTK, TWIST1, TXN, TYMS, TYR, TYRO3,
TYRP1, UCHL1, UCN, ULBP2, VCAM1, VCAN, VDR, VEGFA, VEGFC, VEGFD, VIM, VPS33A, VTCN1, VWA5A, WEE1, WLS, WNT3, WNT3A, WNT5A, WT1, WWP2, WWTR1, XAF1, XAGE1B, XBP1,
XIAP, XPC, XPO1, XRCC1, XRCC3, XRCC5, XRCC6, YAP1, YBX1, YES1, ZAR1, ZEB1, ZFP28
